GO term: mRNA processing
Species: Bos taurus
Database: Gene Ontology annotations
Description: Any process involved in the conversion of a primary mRNA transcript into one or more mature mRNA(s) prior to translation into polypeptide.
Identifier: GO:0006397
Parent terms: is a RNA processing; is a mRNA metabolic process
Child terms with annotated genes: mRNA splicing, via spliceosome (220); 7-methylguanosine mRNA capping (5); mRNA 3'-end processing (34); mRNA splicing, via endonucleolytic cleavage and ligation (2); mitochondrial mRNA processing (3)
Aspect: biological process
Evidence codes: IBA biological aspect of ancestor; IEA electronic annotation; ISS sequence or structural similarity

Genes annotated directly (8):
- WTAP (WT1 associated protein): involved in, IBA; IEA
- TRMT6 (tRNA methyltransferase 6 non-catalytic subunit): involved in, IEA; ISS
- SRRM4 (serine/arginine repetitive matrix 4): involved in, IBA; IEA
- CMTR1 (cap methyltransferase 1): involved in, ISS
- TRMT61A (tRNA methyltransferase 61A): involved in, IEA; ISS
- TRMT10C (tRNA methyltransferase 10C, mitochondrial RNase P subunit): involved in, ISS; IEA
- NUDT21 (nudix hydrolase 21): involved in, IEA; ISS; IBA
- METTL14 (methyltransferase 14, N6-adenosine-methyltransferase non-catalytic subunit): involved in, ISS; IEA

Genes annotated directly: involved in, IEA (57):
- PRPF38B (pre-mRNA processing factor 38B)
- PTBP1 (polypyrimidine tract binding protein 1)
- AKAP8L (A-kinase anchoring protein 8 like)
- LOC112441582 (RNA polymerase II subunit A C-terminal domain phosphatase SSU72 like protein 5-like)
- ERN2 (endoplasmic reticulum to nucleus signaling 2)
- SON (SON DNA and RNA binding protein)
- USP39 (ubiquitin specific peptidase 39)
- SSU72 (SSU72 homolog, RNA polymerase II CTD phosphatase)
- MYG1 (MYG1 exonuclease)
- PRPF3 (pre-mRNA processing factor 3)
- RBM39 (RNA binding motif protein 39)
- NXF2 (nuclear RNA export factor 2)
- QKI (QKI, KH domain containing RNA binding)
- ERN1 (endoplasmic reticulum to nucleus signaling 1)
- DBR1 (debranching RNA lariats 1)
- SUGP1 (SURP and G-patch domain containing 1)
- CHERP (calcium homeostasis endoplasmic reticulum protein)
- PTBP3 (polypyrimidine tract binding protein 3)
- E1BAB2
- RBM23 (RNA binding motif protein 23)
- YTHDC1 (YTH N6-methyladenosine RNA binding protein C1)
- SF3A1 (splicing factor 3a subunit 1)
- SYF2 (SYF2 pre-mRNA splicing factor)
- CASC3 (CASC3 exon junction complex subunit)
- PCIF1 (phosphorylated CTD interacting factor 1)
- SF3A2 (splicing factor 3a subunit 2)
- CHD8 (chromodomain helicase DNA binding protein 8)
- RBM25 (RNA binding motif protein 25)
- XRN2 (5'-3' exoribonuclease 2)
- SMNDC1 (survival motor neuron domain containing 1)
- LOC112445820 (RNA polymerase II subunit A C-terminal domain phosphatase SSU72-like)
- BCAS2 (BCAS2 pre-mRNA processing factor)
- THOC7 (THO complex subunit 7)
- THOC2 (THO complex subunit 2)
- ADARB1 (adenosine deaminase RNA specific B1)
- SMN2 (survival of motor neuron 2, centromeric)
- LOC101907835 (THO complex subunit 7 homolog)
- NSUN2 (NOP2/Sun RNA methyltransferase 2)
- SRRM1 (serine and arginine repetitive matrix 1)
- HNRNPL (heterogeneous nuclear ribonucleoprotein L)
- RBBP6 (RB binding protein 6, ubiquitin ligase)
- VIRMA (vir like m6A methyltransferase associated)
- SFSWAP (splicing factor SWAP)
- GPATCH1 (G-patch domain containing 1)
- SUGP2 (SURP and G-patch domain containing 2)
- PRKACA (protein kinase cAMP-activated catalytic subunit alpha)
- PTBP2 (polypyrimidine tract binding protein 2)
- METTL3 (methyltransferase 3, N6-adenosine-methyltransferase complex catalytic subunit)
- METTL16 (methyltransferase 16, RNA N6-adenosine)
- ALKBH5 (alkB homolog 5, RNA demethylase)
- U2AF2 (U2 small nuclear RNA auxiliary factor 2)
- RNASEL (ribonuclease L)
- HNRNPLL (heterogeneous nuclear ribonucleoprotein L like)
- CPSF6 (cleavage and polyadenylation specific factor 6)
- U2SURP (U2 snRNP associated SURP domain containing)
- LOC112441581 (RNA polymerase II subunit A C-terminal domain phosphatase SSU72 like protein 3-like)
- LOC528006 (histone H2A-Bbd (H2A Barr body-deficient)-like)

Further genes annotated to more specific terms (240):
A0A3Q1LJJ1, A0A3Q1LQK3, A0A3Q1LTK1, A0A3Q1M0D1, A0A3Q1M2Z2, A0A3Q1M5G4, A0A3Q1MD54, A0ABI0NQ32, A0ABI0P5H1, AAR2, ANGEL1, ANGEL2, AQR, BCLAF3, Bos taurus (cattle) U1 spliceosomal RNA (ENSBTAG00000044742.2), Bos taurus (cattle) U1 spliceosomal RNA (ENSBTAG00000045364.2), Bos taurus (cattle) U1 spliceosomal RNA (ENSBTAG00000064858.1), Bos taurus (cattle) U4 spliceosomal RNA (ENSBTAG00000043625.2), Bos taurus (cattle) U4 spliceosomal RNA (ENSBTAG00000043625.3), Bos taurus (cattle) U4 spliceosomal RNA (ENSBTAG00000044452.3), Bos taurus (cattle) U4 spliceosomal RNA (ENSBTAG00000044452.4), Bos taurus (cattle) U4 spliceosomal RNA (ENSBTAG00000044700.2), Bos taurus (cattle) U4 spliceosomal RNA (ENSBTAG00000044700.3), BUD13, BUD31,
CACTIN, CDC40, CDC5L, CDC73, CDK13, CELF3, CENATAC, CLASRP, CLNS1A, CLP1, CMTR2, CNPY4, COIL, CPSF2, CPSF3, CPSF4, CPSF7, CRNKL1, CSTF1, CSTF2, CSTF2T, CSTF3, CTNNBL1, CWC15, CWC22,
CWC25, CWF19L1, CWF19L2, DCPS, DDX17, DDX20, DDX23, DDX39B, DDX41, DDX46, DDX5, DHX16, DHX38, DHX8, DHX9, DNAJC17, EFTUD2, EIF4A3, ESS2, F1MBW4, F1ME11, F1N235, FASTKD4, G5E5I0, GCFC2,
GEMIN2, GEMIN4, GEMIN5, GEMIN6, GEMIN7, GEMIN8, GPKOW, HNRNPA1, HNRNPA2B1, HNRNPM, HNRNPUL2, HTATSF1, ILF3, ISY1, KHDC4, LEO1, LOC100848353, LOC107131530, LOC107132228, LOC107132243, LOC107132556, LOC112441915, LOC112442108, LOC112442112, LOC112442478,
LOC112442676, LOC112444378, LOC112445002, LOC112447595, LOC112448176, LOC112448641, LOC508834, LOC534630, LOC538435, LOC614922, LOC781499, LOC785761, LSM11, LSM3, LSM4, LSM5, LSM6, LSM7, LSM8, LUC7L, LUC7L2, LUC7L3, MAGOHB, MFAP1, MTPAP,
NCBP1, NCBP2, NOL3, NOVA2, NUCLEOLIN, PAAF1, PAF1, PAPOLA, PAXBP1, PCF11, PHF5A, PLRG1, PPIE, PPIL1, PQBP1, PRMT5, PRMT7, PRP4K, PRPF18, PRPF19, PRPF31, PRPF38A, PRPF4, PRPF40A, PRPF40B,
PRPF6, PRPF8, PSIP1, PUF60, RBM14, RBM17, RBM20, RBM22, RBM44, RBM48, RBM5, RBM6, RBM8A, RBMX2, RBMXL2, RNF113A, RNGTT, RNMT, RNPC3, RNPS1, RPRD1A, RPRD1B, RSRC1, SART1, SCAF11,
SCNM1, SDE2, SETX, SF1, SF3A3, SF3B1, SF3B2, SF3B3, SF3B4, SF3B5, SF3B6, SFPQ, SLBP, SLIRP, SLU7, SMU1, SNIP1, SNRNP200, SNRNP25, SNRNP35, SNRNP70, SNRPA, SNRPA1, SNRPB, SNRPB2,
SNRPC, SNRPD1, SNRPD2, SNRPD3, SNRPE, SNRPF, SNRPG, SNRPN, SNU13, SNW1, SRPK2, SRPK3, SRSF1, SRSF12, SRSF6, STRAP, SYMPK, TENT2, TFIP11, TRA2B, TSLIG1, TSSC4, TUT1, TXNL4A, TXNL4B,
U2AF1, U2AF1L4, UBL5, USP4, USP49, WBP4, WDR33, XAB2, YJU2, YJU2B, ZCCHC8, ZCRB1, ZMAT2, ZRSR2, ZRSR2Y
